Organism: Candida albicans SC5314
Source: Gene Ontology annotations
Aspect: biological process
Evidence codes: IBA biological aspect of ancestor

Genes annotated directly: involved in, IBA (4):
CPD2, CAALFM_C403190WA, AIF1, CAALFM_C208100WA

GO term: negative regulation of ferroptosis
Any process that stops, prevents, or reduces the frequency, rate or extent of ferroptosis.
Identifier: GO:0110076
Parent terms: is a negative regulation of programmed cell death; is a regulation of ferroptosis
Regulates: negatively regulates ferroptosis
